# sodium channel inhibitor activity

Organism: Xenopus tropicalis
Source: Gene Ontology annotations
Aspect: molecular function
Evidence codes: IBA biological aspect of ancestor; IEA electronic annotation

Binds to and stops, prevents, or reduces the activity of a sodium channel.

Genes annotated directly (3):
- nedd4l (NEDD4 like E3 ubiquitin protein ligase): enables, IEA; IBA
- scn1b (sodium channel, voltage gated, type I beta subunit): enables, IBA
- scn3b (sodium channel, voltage gated, type III beta subunit): enables, IBA

Identifier: GO:0019871
Parent terms: is a ion channel inhibitor activity; is a sodium channel regulator activity
